# Abnormal lung morphology

Organism: Homo sapiens
Source: Human Phenotype Ontology gene annotations
Further genes annotated only to more specific terms: 1319

Any structural anomaly of the lung.

Genes with this phenotype in their diseases (9):
- BAP1 (BRCA1 associated deubiquitinase 1): Pleural mesothelioma (ORPHA:50251, occasional)
- BTK (Bruton tyrosine kinase): X-linked agammaglobulinemia (ORPHA:47, frequent)
- BTNL2 (butyrophilin like 2): Sarcoidosis (ORPHA:797, frequent)
- CYP27A1 (cytochrome P450 family 27 subfamily A member 1): Cerebrotendinous xanthomatosis (ORPHA:909, very rare)
- EBP (EBP cholestenol delta-isomerase): X-linked dominant chondrodysplasia punctata (ORPHA:35173, occasional)
- HLA-DRB1 (major histocompatibility complex, class II, DR beta 1): Sarcoidosis (ORPHA:797, frequent)
- NF1 (neurofibromin 1): 17q11 microdeletion syndrome (ORPHA:97685, occasional)
- STRA6 (signaling receptor and transporter of retinol STRA6): Matthew-Wood syndrome (ORPHA:2470, frequent)
- WNT7B (Wnt family member 7B): Matthew-Wood syndrome (ORPHA:2470, frequent)

Identifier: HP:0002088
Synonyms: Abnormality of lung structure; Abnormality of the lungs; Abnormally shaped lung; Unusual lung shape
Parent terms: is a Abnormal respiratory system morphology
Child terms with annotated genes: Emphysema (51); Abnormal pleura morphology (195); Abnormality of the pulmonary vasculature (248); Abnormal pulmonary lymphatics (5); Abnormal pulmonary interstitial morphology (171); Respiratory tract infection (871); Abnormal subpleural morphology (17); Pulmonary cyst (30); Abnormal bronchoalveolar lavage fluid morphology (19); Abnormal pulmonary alveolar system morphology (9); Pulmonary hemorrhage (32); Neoplasm of the lung (66); Pulmonary edema (30); Abnormal lung development (254); Pulmonary hyperplasia (2)
